Disease: interstitial nephritis
Species: Homo sapiens
Database: Alliance of Genome Resources disease annotations
Description: Inflammation of the interstitial tissue of the kidney. This term is generally used for primary inflammation of KIDNEY TUBULES and/or surrounding interstitium. For primary inflammation of glomerular interstitium, see GLOMERULONEPHRITIS. Infiltration of the inflammatory cells into the interstitial compartment results in EDEMA, increased spaces between the tubules, and tubular renal dysfunction.
Identifier: DOID:1063
Synonyms: interstitial nephritides; renal tubulo-interstitial disease; tubulointerstitial nephritides; tubulointerstitial nephritis
Parent terms: is a nephritis
Child terms with annotated genes: karyomegalic interstitial nephritis (1); pyelonephritis (17)
Evidence codes: IDA direct assay; IEA electronic annotation; IEP expression pattern; IMP mutant phenotype

Associated genes (9):
- APOA1 (apolipoprotein A1): implicated, IDA PMID:22659101
- CCL11 (C-C motif chemokine ligand 11): marker, IEP PMID:21952467
- CCL2 (C-C motif chemokine ligand 2): marker via orthology, IEA based on Ccl2 (Rno)
- CCL7 (C-C motif chemokine ligand 7): marker via orthology, IEA based on Ccl7 (Rno)
- CRP (C-reactive protein): implicated, IMP PMID:21383672
- EDN1 (endothelin 1): marker via orthology, IEA based on Edn1 (Rno)
- NFE2L2 (NFE2 like bZIP transcription factor 2): marker via orthology, IEA based on Nfe2l2 (Rno)
- RNLS (renalase, FAD dependent amine oxidase): marker via orthology, IEA based on Rnls (Rno)
- XDH (xanthine dehydrogenase): implicated via orthology, IEA based on Xdh (Rno)

Further genes annotated to more specific terms (17):
ACE, AMBP, B2M, BMP7, CALCA, CFB, CXCL8, CXCR1, CXCR2, CYB5A, FAN1, IL1RN, IL3, PGF, RBP4, RETN, TLR1
